GO term: DnaA-DiaA complex
Species: Pseudomonas aeruginosa PAO1
Database: Gene Ontology annotations
Description: A protein-DNA complex containing a tetramer of DiaA attached to multiple DnaA molecule bound to oriC DNA. Regulates timely initiation of chromosomal replication during the cell cycle by stimulating assembly of DnaA-oriC complexes, conformational changes in ATP-DnaA initiation complexes, and unwinding of oriC duplex DNA.
Identifier: GO:1990102
Synonyms: DnaA-DiaA-DNA complex
Parent terms: is a primosome complex
Aspect: cellular component
Evidence codes: IBA biological aspect of ancestor

Genes annotated directly (1):
- PA4425 (phosphoheptose isomerase): part of, IBA
